Organism: Rattus norvegicus
Source: miEAA, GO Annotations indirect mature

microRNAs (2):
rno-miR-7b, rno-miR-7a-5p

microRNA set: protein autoprocessing (GO:0016540)
